Set: PMC4580625-pone.0138726.s006.xlsx-Immune Molecular modules-ETS2 Mod ETS2
Species: Homo sapiens
Database: Enrichr library Rummagene transcription factors
Study: PMC4580625
Set type: gene sets mined from supplementary tables of open-access papers
Resource: https://rummagene.com/

Genes (108):
- ACP3 (acid phosphatase 3)
- ALDOA (aldolase, fructose-bisphosphate A)
- ANO10 (anoctamin 10)
- ARF1 (ARF GTPase 1)
- ARF3 (ARF GTPase 3)
- ARF4 (ARF GTPase 4)
- ARL8A (ARF like GTPase 8A)
- ASAH1 (N-acylsphingosine amidohydrolase 1)
- ATP6AP1 (ATPase H+ transporting accessory protein 1)
- ATP6V0C (ATPase H+ transporting V0 subunit c)
- BNIP2 (BCL2 interacting protein 2)
- BST1 (bone marrow stromal cell antigen 1)
- CATIP (ciliogenesis associated TTC17 interacting protein)
- CCNY (cyclin Y)
- CD300LF (CD300 molecule like family member f)
- CD302 (CD302 molecule)
- CDC42EP3 (CDC42 effector protein 3)
- CHMP2B (charged multivesicular body protein 2B)
- CHMP4B (charged multivesicular body protein 4B)
- CHMP4BP1 (charged multivesicular body protein 4B pseudogene 1)
- CHP1 (calcineurin like EF-hand protein 1)
- CKAP4 (cytoskeleton associated protein 4)
- COTL1 (coactosin like F-actin binding protein 1)
- CSGALNACT2 (chondroitin sulfate N-acetylgalactosaminyltransferase 2)
- CXCL16 (C-X-C motif chemokine ligand 16)
- DNAJB12 (DnaJ heat shock protein family (Hsp40) member B12)
- DRAM1 (DNA damage regulated autophagy modulator 1)
- DSE (dermatan sulfate epimerase)
- ETS2 (ETS proto-oncogene 2, transcription factor)
- FAM110B (family with sequence similarity 110 member B)
- FAM151B (family with sequence similarity 151 member B)
- FGD4 (FYVE, RhoGEF and PH domain containing 4)
- FGR (FGR proto-oncogene, Src family tyrosine kinase)
- FKBP15 (FKBP prolyl isomerase family member 15)
- FKBP1A (FKBP prolyl isomerase 1A)
- FKBP1C (FKBP prolyl isomerase family member 1C)
- GNS (glucosamine (N-acetyl)-6-sulfatase)
- GPCPD1 (glycerophosphocholine phosphodiesterase 1)
- HK2 (hexokinase 2)
- HSBP1 (heat shock factor binding protein 1)
- ICAM1 (intercellular adhesion molecule 1)
- IRAK3 (interleukin 1 receptor associated kinase 3)
- ITGB2 (integrin subunit beta 2)
- LACTB (lactamase beta)
- LAPTM4A (lysosomal protein transmembrane 4 alpha)
- LEPROT (leptin receptor overlapping transcript)
- LILRA1 (leukocyte immunoglobulin like receptor A1)
- LILRA2 (leukocyte immunoglobulin like receptor A2)
- LILRA3 (leukocyte immunoglobulin like receptor A3)
- LILRA4 (leukocyte immunoglobulin like receptor A4)
- LILRA6 (leukocyte immunoglobulin like receptor A6)
- LILRB1 (leukocyte immunoglobulin like receptor B1)
- LILRB2 (leukocyte immunoglobulin like receptor B2)
- LILRB5 (leukocyte immunoglobulin like receptor B5)
- LRRFIP2 (LRR binding FLII interacting protein 2)
- LTBR (lymphotoxin beta receptor)
- MACROH2A1 (macroH2A.1 histone)
- MAML3 (mastermind like transcriptional coactivator 3)
- MANBA (mannosidase beta)
- MAP1LC3B (microtubule associated protein 1 light chain 3 beta)
- MAP1LC3B2 (microtubule associated protein 1 light chain 3 beta 2)
- MAP3K3 (mitogen-activated protein kinase kinase kinase 3)
- MCOLN1 (mucolipin TRP cation channel 1)
- MCTP1 (multiple C2 and transmembrane domain containing 1)
- METTL9 (methyltransferase 9, His-X-His N1(pi)-histidine)
- MICU1 (mitochondrial calcium uptake 1)
- MNT (MAX network transcriptional repressor)
- MTF1 (metal regulatory transcription factor 1)
- NCSTN (nicastrin)
- NUDT16 (nudix hydrolase 16)
- OAT (ornithine aminotransferase)
- PFKFB3 (6-phosphofructo-2-kinase/fructose-2,6-biphosphatase 3)
- PGK1 (phosphoglycerate kinase 1)
- PLBD1 (phospholipase B domain containing 1)
- PLD1 (phospholipase D1)
- PLIN3 (perilipin 3)
- PPT1 (palmitoyl-protein thioesterase 1)
- PRCP (prolylcarboxypeptidase)
- PRKACA (protein kinase cAMP-activated catalytic subunit alpha)
- PTPRE (protein tyrosine phosphatase receptor type E)
- RAB1A (RAB1A, member RAS oncogene family)
- RAB20 (RAB20, member RAS oncogene family)
- RAB31 (RAB31, member RAS oncogene family)
- RHOA (ras homolog family member A)
- RIT1 (Ras like without CAAX 1)
- RNF135 (ring finger protein 135)
- RNF144B (ring finger protein 144B)
- RRP12 (ribosomal RNA processing 12 homolog)
- RTN4 (reticulon 4)
- SLC11A1 (solute carrier family 11 member 1)
- SLC15A3 (solute carrier family 15 member 3)
- SLC49A4 (solute carrier family 49 member 4)
- SLC8A1 (solute carrier family 8 member A1)
- SPPL2A (signal peptide peptidase like 2A)
- SRA1 (steroid receptor RNA activator 1)
- SRF (serum response factor)
- TIMP2 (TIMP metallopeptidase inhibitor 2)
- TKT (transketolase)
- TOM1 (target of myb1 membrane trafficking protein)
- TPD52L2 (TPD52 like 2)
- TPM3 (tropomyosin 3)
- TRIB1 (tribbles pseudokinase 1)
- TRIM8 (tripartite motif containing 8)
- VAMP3 (vesicle associated membrane protein 3)
- XRN2 (5'-3' exoribonuclease 2)
- ZBTB47 (zinc finger and BTB domain containing 47)
- ZDHHC3 (zDHHC palmitoyltransferase 3)
- ZSWIM6 (zinc finger SWIM-type containing 6)
